Small intestine cancer
Homo sapiens, Enrichr library Rare Diseases GeneRIF Gene Lists

Set type: genes associated with a disease
Resource: https://www.ncbi.nlm.nih.gov/gene/about-generif

Genes (372):
ABCB1, ABCC1, ABCC2, ABCG2, ACBD3, ACTG2, ADCYAP1, ADGRF3, AGR2, AHR, AKR1B10, AKR1C3, ALCAM, ALK, ANO1, APC, APOA4, ARG1, ARID1A, ARL6IP5, ATG3, ATOH1, ATRX, BAG1, BAX,
BCL10, BCL2, BCL2L2, BCL6, BCL9L, BCO1, BCYRN1, BID, BIRC7, BRAF, BRCA2, BRS3, CA2, CA9, CACNA1G, CADM3, CADM4, CAPN2, CASP3, CAST, CCDC88A, CCL25, CCN2, CCND1, CCR5,
CCR9, CD24, CD274, CD34, CD4, CD44, CD55, CDH1, CDH17, CDH3, CDKN1A, CDKN1B, CDKN2A, CDKN2B, CDX1, CDX2, CEACAM1, CEACAM20, CEACAM5, CEACAM6, CFTR, CHGA, CHL1, CHN2, CILK1,
CLCA1, CLDN2, CLDN7, CLIC1, CLN3, COL11A1, CPS1, CREB1, CRP, CTC1, CTNNB1, CTSD, CTTN, CXCL16, CXCL8, CYP1A1, CYP2W1, CYP3A4, CYP7A1, DAD1, DAXX, DCK, DCX, DEFA4, DEFA5,
DEFA6, DGAT1, DGAT2, DHRS11, DKK1, DPP4, DPYD, E2F1, EGFR, EGR1, EIF3A, ELAVL1, ELF3, ELOA, ENG, EPCAM, EPHB2, ERBB2, ERCC1, ESR1, ESR2, EVA1A, FASLG, FBXO47, FBXW7,
FEV, FGF19, FGF7, FHIT, FN1, FOS, FOXA2, FOXF1, FOXO3, FSCN1, GALNT12, GAST, GHRL, GNA15, GNAS, GPA33, GPBAR1, GPX2, GRIN2D, GSTP1, GUCA2A, GUCA2B, H1-10, HAMP, HDAC1,
HDAC2, HDAC3, HDAC4, HES1, HGS, HIF1A, HMGA1, HMGA2, HMGCS2, HNF4A, HRH1, HSPA1A, HSPA1B, HSPA2, IDH1, IDH2, IFITM3, IFNAR1, IFNAR2, IFNE, IFNG, IGF1, IGF1R, IGF2, IGF2BP3,
IL17A, IL2RA, IL6, IL7, IMP3, ING3, IPMK, IPO9, ITGA2, ITGA6, ITGAV, ITGB6, ITGB8, ITIH1, JAG1, KAZALD1, KCNQ1, KDM4B, KIT, KLF4, KRAS, KRT18, KRT20, KRT7, KRT8,
LCMT2, LGALS3, LGALS9, LGR5, LIPA, LPAR2, LRIG1, MAK, MAPK14, MBD2, MDK, MEP1B, MET, MIR125B1, MIR133A1, MIR143, MIR16-1, MIR21, MIR215, MIR96, MKI67, MLH1, MME, MMP14, MMP2,
MMP28, MMP7, MMP9, MOK, MS4A12, MSH2, MSH6, MSI1, MTAP, MTF1, MTOR, MUC1, MUC13, MUC16, MUC17, MUC2, MUC21, MUC5AC, MYC, NAALADL1, NAT2, NES, NFE2L2, NHERF1, NKX2-1,
NKX2-2, NOTCH1, NOTCH3, NOX1, NR1H2, NR1H3, NR1H4, NR1I2, NR3C1, NRAS, NT5DC3, NTS, NUMB, OLFM4, OLFML1, OPRK1, OR51E1, PABPC1, PAQR3, PARP1, PCLAF, PDCD1, PDGFRA, PDK4, PDZK1,
PECAM1, PGF, PHLDA1, PIGR, PIK3CA, PKM, PLA2G2A, PLAAT2, PML, PNMA2, POLE, PPP1R9B, PRAF2, PRDM5, PROK1, PROM1, PTCH1, PTEN, PTGES, PTGS2, RHOA, RPS15A, RPS6KA3, RSPO1, RUNX1T1,
RXRA, S100A4, S100P, SALL4, SCARB1, SCN5A, SCTR, SDC1, SDHB, SELENBP1, SEMA3F, SERPINE1, SFRP1, SHH, SLC10A2, SLC11A2, SLC15A1, SLC22A1, SLC26A3, SLC29A1, SLC2A1, SLC34A2, SLC36A1, SLC9A3, SLCO1B1,
SLCO2B1, SMAD4, SMARCA2, SMARCA4, SMS, SNAI1, SOX10, SOX2, SOX8, SOX9, SPOCK1, SPP1, SPRY2, SRC, STAT1, STK11, SYP, TAC1, TBX1, TCF7L2, TCHP, TFDP3, TFF1, TGFB1, TGFBR1,
TGM2, TLE4, TLR2, TM4SF4, TMEFF2, TNF, TNFAIP3, TNFRSF14, TP53, TP53BP2, TRPV6, TTK, TXN, UGCG, UGT1A8, UGT8, VDR, VEGFA, WNT1, WWOX, XDH, YAP1
